Organism: Homo sapiens
Source: CellMarker 2.0
Tissue: Bone marrow
Condition: Lung Adenocarcinoma

Marker genes (6):
- CCL18 (C-C motif chemokine ligand 18): experiment (PMID 34659209)
- CXCL9 (C-X-C motif chemokine ligand 9): experiment (PMID 34659209)
- IFITM2 (interferon induced transmembrane protein 2): experiment (PMID 34659209)
- PPARG (peroxisome proliferator activated receptor gamma): experiment (PMID 34659209)
- SELENOP (selenoprotein P): experiment (PMID 34659209)
- TIMP1 (TIMP metallopeptidase inhibitor 1): experiment (PMID 34659209)

Cell type: Macrophage, Bone marrow, Lung Adenocarcinoma
Cell Ontology: CL:0000235
Papers: Microdissection of the Bulk Transcriptome at Single-Cell Resolution Reveals Clinical Significance and Myeloid Cells Heterogeneity in Lung Adenocarcinoma. Frontiers in immunology 2021 (PMID 34659209)
